Organism: Homo sapiens
Source: ChEA3 tissue library, muscle
Content: genes co-expressed with the factor in samples of this tissue

Co-expressed genes (300):
MRPL38, ACADS, MAF1, FASTK, RILP, SLC25A11, RPP25L, CRAT, UBL4A, RSAD1, PTGES2, DEXI, UBL7, NLRX1, SLC25A20, CPTP, CYC1, MRPS24, NUDT8, ESRRA, ACADVL, NDUFV1, ENDOG, ECSIT, VPS4A,
SIRT3, MDH2, MRPS18B, ATG4D, UBAC1, TACO1, COQ9, NDUFS3, ARAF, NDUFB10, KEAP1, ZNF524, LDHD, AURKAIP1, TMEM143, ECH1, IMPA2, KCTD2, LMO1, MOB2, NDUFS2, NDUFS8, PDK2, DVL1, MRPL16,
DCXR, SPSB3, UQCRFS1, SNRNP25, ZNF511, SLC25A42, PGP, MACROD1, TMEM11, TOMM40L, AIMP2, C6orf136, FBXW5, MESP1, ZNF672, DHPS, MECR, FAM50B, MRPL34, GOT2, TAFAZZIN, SCN1B, ECHDC3, DBNDD2, CCDC28B,
PMF1, MRPL41, HSF1, LRRC20, PEX5, UCKL1, ST3GAL3, DMTN, PERM1, C19orf12, FXYD1, USF2, ASB13, TMEM201, CPT1B, HADHB, NDUFB7, DNAJA3, DUSP13B, FUZ, COX6A2, IPO13, LSM10, GTPBP6, SLC35A4,
ZNF784, NOL3, PLPP7, TMEM203, MAP3K10, SAMM50, FBXO6, CKMT2, IDH3B, COX4I2, BCL7B, ACO2, CLYBL, PRICKLE3, ECI1, UCK1, MAPK12, PRADC1, PANK4, TCAP, CHCHD10, GOT1, NATD1, ASB12, ATP5F1D,
GAMT, UQCRC1, FOXO4, HSD17B8, NDUFA8, ILRUN, PPM1J, SDHB, PHYH, EEFSEC, C3orf18, DENND4B, EIF2B5, GPT, MCRIP2, BTBD6, IDH2, SURF1, HYAL1, PPP1R1A, MAP2K7, MTFR1L, THAP7, ECHS1, ATPAF1,
NR1H2, SDHA, ARL2, DCAF11, NDUFB11, MAOB, S100A1, CLUH, MARCHF2, TECR, EEF1A2, DECR2, MSRB1, HDAC11, DUSP26, BAG1, MRPL12, SLC25A4, COQ10A, PSMF1, HAGH, SDR39U1, SPATA2, DYNLL2, RNF10,
APEH, FITM1, CBX7, THEM6, ASB10, C19orf47, PPP1R3F, MRPS7, COX10, METTL25B, HADH, BABAM1, MB, HIBADH, ABHD14A, FAM89B, CHCHD4, TIMM44, PAM16, SH2B2, ALDH4A1, CUEDC2, KCNJ11, ATPAF2, BORCS6,
LTAP1, ALAS1, COX5A, IFRD2, CTDNEP1, PGAM2, STBD1, ALKBH7, NMNAT3, RGN, HIGD1B, RMND5B, ATP5MC1, SPR, ZER1, TRAP1, GPKOW, THAP11, TMOD4, HCFC1R1, CUEDC1, ZNF358, TADA2B, DNASE1L1, NFS1,
HCCS, SLC25A34, COQ3, TUSC2, ABCF3, PLAAT1, C11orf71, CNKSR1, ACAD8, FUNDC2, ANKRD23, SHISA4, RAMP1, LIN7B, IDH3G, RXRA, FAHD2B, D2HGDH, DHRS7C, DLST, AKAP1, NEURL1, SHARPIN, ADSS1, CHCHD3,
MRPL2, UBE2QL1, PWWP2B, MOCS1, WDTC1, GUCD1, SCN4B, DUSP29, RNF157, CA4, THAP4, IMMT, ZC3HC1, CNPPD1, OGDH, TBC1D17, ANK1, TUBA8, ORAI1, SMDT1, EMC6, DGAT1, MFN2, NT5M, CD300LG,
SNAPIN, STK25, QDPR, FBP2, GPIHBP1, SIRT4, MUL1, MFNG, TRPT1, AMIGO1, MPC1, PDE4A, FBXW4, RPUSD3, KIF1C, ARHGEF10L, CARM1, PXMP2, RTN4IP1, MRM3, ZNF76, GSTM4, ST6GALNAC2, MTLN, FAHD2A

Transcription factor: PREB (prolactin regulatory element binding)
